Gene set: BRSK2 human kinase ARCHS4 coexpression
Species: Homo sapiens
Database: Enrichr library ARCHS4 Kinases Coexp
Set type: genes whose expression correlates most with the named gene across public RNA-seq samples
Resource: http://amp.pharm.mssm.edu/archs4

Genes (299):
ABCA2 ACAP3 ADAM11 ADAM22 ADCY1 ADGRB1 ADGRB2 ADGRL1 ADORA1 AGAP1 AGAP2 AGAP3 AK5 ANKRD24 APBA1 APBA2 APBB1 APC2 APLP1 ARHGAP33 ARHGDIG ARHGEF25 ARHGEF4 ARNT2 ASPHD1
ASPNAT ASTN1 ATN1 ATP1A3 ATP1B2 ATP2B2 ATP2B3 ATP6V0E2 ATP6V1G2 ATP9A B3GAT1 B4GALNT4 B4GAT1 BRSK1 BSN C14orf132 CA11 CABP1 CACNG7 CADM3 CADM4 CALM1 CALM3 CALY CAMK2A
CAMK2B CAMK2N1 CAMKK2 CASKIN1 CBLN1 CDH22 CDK5R1 CDK5R2 CELF3 CELSR3 CEND1 CERS1 CHD5 CHN1 CHRM1 CHST1 CLIP2 CLIP3 CLSTN1 CLSTN3 CNTFR CNTNAP1 CORO2B CPLX1 CPLX2
CRTC1 CTIF CTNND2 CTXN1 DAB2IP DCTN1 DDN DIRAS1 DIRAS2 DLG4 DLGAP1 DLGAP3 DNAJB2 DNAJC6 DNM1 DOCK3 DTX3 DUSP8 DYNLL2 ELAVL3 ENHO ENO2 EPB41L1 FAIM2 FAM131B
FAM163B FAM219A GABBR1 GABRA6 GABRD GALNT17 GAS7 GDF1 GDI1 GNAO1 GOLGA7B GPR162 GPRC5B GPRIN1 GRIK5 GRIN1 GRIN2C GRM4 HAPLN4 HCN2 HPCA HPCAL4 HRH3 HSPA12A IGSF8
IQSEC2 IQSEC3 JPH3 JPH4 KCNA1 KCNA2 KCNC1 KCNC3 KCNH3 KCNJ4 KCNJ9 KCNT1 KIAA0513 KIF1A KIF1B KIF3C KIF5A KIF5C KIFC2 KLC1 KLC2 KNDC1 L1CAM LGI3 LHFPL4
LINGO1 LMTK1 LMTK3 LRRC4B LYNX1 MAG MAP1A MAP3K10 MAPK8IP1 MAPK8IP2 MAPK8IP3 MAPRE3 MAPT MAST1 MCF2L MDGA1 MGAT3 MGAT5B MPPED1 MTSS2 MTURN NACAD NAPB NCAM1 NCDN
NCS1 NDRG2 NDRG4 NFASC NGEF NLGN2 NMNAT2 NPTX1 NPTXR NRGN NRXN2 NSG2 NXPH3 NYAP1 OLFM1 PACSIN1 PALM PAQR6 PCSK1N PDXP PDZD4 PGBD5 PHF24 PHYHIP PIANP
PIP4K2B PIP5K1C PKD1 PLEKHB1 PNMA3 PNMA8B PPFIA3 PPFIA4 PPP2R2C PPP2R5B PRKAR1B PRKCG PRKCZ PRR36 PRRT1 PRRT2 PSD PSD2 PSD3 PTGDS RAB3A RAB6B RAP1GAP RAPGEF4 RASGRF1
RBFOX1 RBFOX3 REEP2 RIMS3 RIMS4 RNF208 RP5-1187M17.10 RPH3A RUNDC3A SAMD14 SCAMP5 SCN1B SCN2B SCN3B SEPTIN3 SEPTIN4 SEPTIN5 SEZ6L2 SH3GL2 SHC3 SHISA7 SLC12A5 SLC17A7 SLC22A17 SLC25A23
SLC6A17 SLC6A7 SLC8A2 SMIM10L2A SNAP25 SNAP91 SNCB SNPH SPTAN1 SPTBN2 SPTBN4 SRCIN1 SRRM3 STMN3 STX1A STX1B STXBP1 SULT4A1 SV2A SV2B SYN1 SYN2 SYNGR1 SYNGR3 SYP
SYT1 SYT11 TAFA5 THRA TMEM130 TMEM151A TMEM151B TMEM178A TMEM59L TMOD2 TNPO2 TPPP TSPAN7 TTBK1 TTC9B TUBB4A UBE2QL1 UNC13A UNC5A VAMP2 VSNL1 VXN YWHAG YWHAH
